SOX30 (SRY-box transcription factor 30)
Homo sapiens, DoRothEA, low-confidence levels D and E

Confidence scale: A (highest, curated) to E (lowest, predicted from motifs or co-expression)

Confidence E, positive mode of regulation (50):
ACTRT2, ACTRT3, ADAD1, ADAM30, AKAP4, ANKRD7, BANF2, BOD1L2, BPIFA3, C16orf82, CCDC185, CCDC33, CCDC42, CCDC70, CCDC87, CCER1, CCIN, CENPBD1P, DNAJC30, ERICH3, FSCB, GARIN3, GGACT, GK2, HDGFL1,
HMGB4, KIF2B, LYPD4, ODF1, PCYT1B, PDHA2, PGK2, PRM1, PRR30, SHD, SPATA16, SPATA8, SPEM2, SPMIP9, TBC1D19, TCP11, TEX35, TEX44, TEX55, TNP1, TTLL2, UBQLN3, ZNRF4, ZPBP, ZSWIM5
